Organism: Homo sapiens
Source: Enrichr library GWAS Catalog 2025
Set type: genes mapped to variants associated with a trait
Resource: https://www.ebi.ac.uk/gwas

Genes (9):
- KCNH2 (potassium voltage-gated channel subfamily H member 2)
- KCNJ2 (potassium inwardly rectifying channel subfamily J member 2)
- KCNQ1 (potassium voltage-gated channel subfamily Q member 1)
- NOS1AP (nitric oxide synthase 1 adaptor protein)
- PREP (prolyl endopeptidase)
- RNF207 (ring finger protein 207)
- SCN10A (sodium voltage-gated channel alpha subunit 10)
- SCN5A (sodium voltage-gated channel alpha subunit 5)
- SOX5 (SRY-box transcription factor 5)

Gene list: T WAVE MORPHOLOGY RESTITUTION DURING EXERCISE (MTAG)
